Organism: Homo sapiens
Source: Harmonizome dataset TargetScan Predicted Conserved microRNA Targets
Set type: microRNA
Association: target gene-microRNA associations predicted using conserved miRNA seed sequences
Measurement: association by computational motif search

Genes (350):
ZEB1, NDC1, PALD1, EPB41L5, TADA1, PDE7A, GLE1, MYB, GLG1, TP53INP2, TYW2, ACTRT3, OSBPL9, ELOVL3, CACNA1G, SPOCK1, VSIG10, GID4, PRSS35, TASOR, NUFIP1, RAD54L, TMT1A, DNAJB7, IHH,
SLC25A53, PIK3AP1, PEA15, ZBTB4, NEFM, SLC33A1, CDSN, ZNF385C, EBF3, DPP10, MAPK13, STX5, NECTIN2, KATNAL2, ZMYM3, ADIPOR2, PPFIA3, SYN2, TLE3, MDGA1, INPP5A, WDR5B, VPS26B, PTPA, GRB7,
DENND4A, TAF5L, ADAMTS4, COX15, PRDM16, RSKR, EREG, SCP2, PAPPA, PDPN, H1-0, LRP11, KCTD9, PTPN20, TEAD3, ATP2B1, CYTH1, NPTN, RAB9A, TLR5, SLITRK6, SLC38A3, SH3BP5L, MYOCD, PSMC3IP,
CHRNB2, TPM4, ULK3, COL1A1, PAFAH1B2, PGM3, GALNT4, ATP8A2, ETF1, SMG7, CACNB3, HNRNPH3, POC1B-GALNT4, IFIT5, ADAM19, PHC1, CNKSR2, SV2B, CELF1, SET, RAF1, ERN1, ZFX, RPRM, MTCH2,
PIM1, POM121C, LMO4, CD83, CHD2, POM121, ZBED10P, ARFIP2, SRGAP3, WTAP, MBD6, GRHL2, BSN, MBTD1, GNL1, PISD, HMGA2, MRPS27, CSRP3, ARL6IP1, PRR3, GABRG2, CLDN12, CC2D1B, CALCR,
IL6R, LARP1, PHF8, TMEM108, SKIDA1, DYRK1A, MYSM1, NFASC, LDLRAD4, PIGH, UNC5D, RASGEF1A, AMOT, MTUS1, SLC34A2, EIF4B, ARHGEF10L, PPP1R2, CBL, C22orf46P, SMIM43, WDFY3, COL5A1, TSPOAP1, IL18BP,
ZNF621, NR1D2, HILPDA, MGST2, DYNLT5, DUSP3, UST, GRIPAP1, TMEM164, PLP1, NABP1, AEBP2, PAN2, NFATC2IP, DSTYK, GPR161, LYRM9, ITSN1, TMEM39A, COL4A4, POLD3, TOM1, FBXW11, CNGB1, EPHB2,
KRABD4, LBH, ERBB4, GLI3, PPP1R13B, GEN1, DLG3, EFEMP2, SSR3, DNAJC21, BET1, GDI1, NFIX, STX1B, IGSF8, NLN, ALCAM, TEAD1, REEP5, FAM117B, APBA1, BHLHE41, ZCCHC17, EXOC5, ORAI3,
CTPS2, KCNQ3, MUC21, ZFP91, DCX, CLMP, BTBD9, ITGB3, FAM170A, EXO5, GRIK5, MMP14, CNNM1, GSG1L, TPM3, NRXN2, ZNF474, DESI2, CPD, CAMK2G, POU3F1, GATAD2B, PYY, STAT3, MAP2K4,
CSF1R, BBC3, PRKCA, AKT3, PPP1R12C, GOSR1, SYDE1, ZSCAN12, KCNJ12, PTP4A1, SRSF6, SSC4D, BTRC, RIMKLA, CSF3, FAM110D, SOX11, TBC1D22B, NXPH3, GLP1R, FOXP1, RAB3B, UPF1, AP3M2, MEX3A,
EIF4G3, YAF2, ACSL4, MMP16, MRPS25, USP27X, KLLN, USP12, NSUN4, CD44, AGAP1, CSPG4, FNDC5, PHF21B, LINC03040, UBTD2, PI4K2A, KPNA6, SEPHS2, TAT, PRDM7, RC3H1, ALAD, RAB11A, CYB561D1,
RAPH1, GGACT, NEGR1, PLEKHA2, ING4, TET3, TRPS1, TNRC6B, BMERB1, DSEL, MCFD2, SLC2A3, VPS53, CYRIA, CACNA1E, ZNF704, TP53INP1, GABRB3, GIGYF2, CAPN6, CTIF, HNRNPU, ONECUT2, CSRNP3, STMN4,
SP1, RREB1, EBF1, RASL10B, KPNA4, DTX4, SEMA5A, ANGEL1, PURB, SLC2A4, ADARB1, SMARCD1, TRPM7, ZNF592, UBTF, EFNB1, FKBP4, NDOR1, GAB4, SHROOM4, GIGYF1, SCN3B, DCAF17, IRGQ, PTPN14,
IGF2BP1, GGA2, KIAA0930, XPO4, AMOTL1, DICER1, SLC35D1, CCND2, SRCIN1, FSTL4, U2SURP, BAHD1, PTCH1, AGO1, RIMBP2, ANTXR2, CHST3, BMF, ANKRD52, TAOK1, XYLT1, PARVA, SHANK3, AFF2, GFRA1

Gene list: hsa-miR-4713-5p
Link: http://www.targetscan.org/cgi-bin/targetscan/vert_70/targetscan.cgi?mirg=hsa-miR-4713-5p
